Gene list: lineage
Species: Homo sapiens
Database: Harmonizome dataset GeneRIF Biological Term Annotations
Set type: biological term
Association: gene-biological term associations from literature-supported statements describing functions of genes
Measurement: association by literature curation

Genes (345):
ABL1 ACAD9 ADGRG1 AFF1 AGTR1 AIFM1 AIP AIRE AKT1 AKT3 ANXA5 ARID5B ARX ASCL1 BAP1 BASP1 BCL2 BCL2L1 BCL6 BDKRB2 BEX2 BHLHA15 BMP2 BMP4 BMP6
BMP7 BOC BRAF BRCA1 BRCA2 C1QBP CALHM1 CBL CBLB CCK CCL24 CCL3 CCN3 CCR2 CCR5 CCR7 CD14 CD19 CD27 CD300E CD300LB CD300LD CD300LF CD36 CD44
CD68 CD7 CD79A CD86 CD9 CDC42 CDH2 CDK1 CDK6 CDKN1C CDKN2A CDKN2C CDON CDX2 CDX4 CEBPA CEBPB CEBPE CNR2 CORT CREBBP CRX CSF1R CSF2 CSPG4
CTNNB1 CXCL13 CXCR1 DDIT3 DICER1 DLK1 DLL1 DLL4 DMP1 EBF1 EDNRA EEF1B2 EGF EIF2A ELK1 ERG ESR1 ESR2 ETV6 EZH2 FABP7 FCRLA FGF2 FGF23 FGF4
FGFR2 FGFR3 FLT3 FLT3LG FLT4 FOXD3 FOXL2 FOXN1 FOXO1 FOXO3 FOXP2 FOXP3 FUS FYN GATA1 GATA2 GATA3 GCG GFI1B GH1 GHRH GIMAP1 GIMAP4 GIP GJA1
GMFG GP1BA H4C14 HAND1 HBA1 HBEGF HCLS1 HDAC3 HES1 HHEX HLA-B HLA-DRB1 HLA-G HLX HMOX1 HOPX HOXA10 HOXA9 HOXB4 HRAS HSPA4 HSPA8 HSPE1 ID2 ID4
IFNG IFNGR1 IGF1 IGF1R IGF2 IKZF1 IL17A IL4 IL6 IL6R IL7R INHBA IRF8 ITGA7 ITGAL ITGB2 JAG2 JAK2 KCNQ1 KIT KLF1 KLF4 KMT2A KMT2E KRAS
KRT5 LAT2 LEF1 LIN28B LMNA LST1 MAP2K3 MAP2K6 MAP3K10 MAP3K11 MAP3K20 MAP3K8 MAPK1 MAPK8IP1 MAPKAPK2 MAPT MCAM MEN1 MET MIR106A MIR140 MIR146A MIR150 MIR17 MIR18B
MIR196B MIR199B MIR200C MIR221 MIR223 MIR23A MIR27A MIR518B MITF MME MSX1 MSX2 MT-TI MUC4 MYH9 MYL9 MYT1 NANOG NCAM1 NELL1 NES NEUROG3 NF2 NFIA NFKB1
NKX6-1 NLRP7 NME1 NME2 NODAL NOTCH1 NOTCH2 NPM1 NR1H3 NR5A1 NR5A2 NRAS NTRK2 NTS OLIG1 OLIG2 OSM PAF1 PAX3 PAX5 PAX6 PAX7 PCDH11Y PDGFB PDLIM7
PDPK1 PDX1 PGLYRP1 PHEX PLET1 POU1F1 POU5F1 PPARG PRAME PRKCA PRKCE PRL PRM2 PRNP PROM1 PTGS2 PTK2B PTPN11 PTPN6 PYY RAC1 REXO1 RHOA ROR2 RPS14
RPS19 RPS6KA2 RPS6KA5 RUNX1 RUNX3 SATB1 SCNN1B SCT SELL SF1 SF3B1 SIGLEC5 SLC39A1 SLC5A8 SOX1 SOX17 SOX2 SOX9 SP7 SPDEF SPI1 SPIB SRGAP2 SRSF2 STAT3
STAT4 STAT5A STAT5B SUGT1 SYK TAF3 TBX19 TBX21 TCF3 TCF4 TCF7 TFRC TGFB1 TGFBR2 THY1 TLR2 TMEM88 TNFRSF9 TP53 TP63 TRA TRB TRD TRG TRPV6
TSC2 TSHB TWIST1 U2AF1 UCP1 UPK2 VEGFA VEGFB VEGFC VSX2 WT1 XIAP XPO1 YBX1 YY1 ZAP70 ZBTB7B ZEB1 ZFPM1 ZNF521
